Organism: Sus scrofa
Source: Gene Ontology annotations
Aspect: biological process
Evidence codes: IEA electronic annotation

Genes annotated directly: involved in, IEA (5):
- CITED1 (Cbp/p300 interacting transactivator with Glu/Asp rich carboxy-terminal domain 1)
- FNDC4 (fibronectin type III domain containing 4)
- RUNX3 (RUNX family transcription factor 3)
- SMAD4 (SMAD family member 4)
- ZFHX3 (zinc finger homeobox 3)

Further genes annotated to more specific terms (65):
- WNT5A (Wnt family member 5A)
- DUSP22 (dual specificity phosphatase 22)
- SFRP1 (secreted frizzled related protein 1)
- WFIKKN1 (WAP, follistatin/kazal, immunoglobulin, kunitz and netrin domain containing 1)
- TGFBR3
- USP15 (ubiquitin specific peptidase 15)
- ZFYVE9 (zinc finger FYVE-type containing 9)
- LOC100152566 (N-acetyllactosaminide beta-1,6-N-acetylglucosaminyl-transferase)
- RGCC (regulator of cell cycle)
- NLK (nemo like kinase)
- ENG (endoglin)
- WFIKKN2 (WAP, follistatin/kazal, immunoglobulin, kunitz and netrin domain containing 2)
- CRKL (CRK like proto-oncogene, adaptor protein)
- TGFBR3L
- SRC (SRC proto-oncogene, non-receptor tyrosine kinase)
- TGFBR1
- ROCK2 (Rho associated coiled-coil containing protein kinase 2)
- MAP3K7 (mitogen-activated protein kinase kinase kinase 7)
- ITGB5 (integrin subunit beta 5)
- TGFB3
- ARRB2 (arrestin beta 2)
- DLX1 (distal-less homeobox 1)
- TGFBR2
- SOX6 (SRY-box transcription factor 6)
- NFKBIZ (NFKB inhibitor zeta)
- ACVRL1 (activin A receptor like type 1)
- TGFB2
- PDCD5 (programmed cell death 5)
- DAB2 (DAB adaptor protein 2)
- SMAD9 (SMAD family member 9)
- SMAD7 (SMAD family member 7)
- WNT2 (Wnt family member 2)
- ACVR1 (activin A receptor type 1)
- FOXH1 (forkhead box H1)
- SMAD5 (SMAD family member 5)
- LTBP3
- GDF11 (growth differentiation factor 11)
- TGFB1
- ZMIZ1 (zinc finger MIZ-type containing 1)
- LRRC32 (leucine rich repeat containing 32)
- A0A287BBU6
- WNT10A (Wnt family member 10A)
- WWOX (WW domain containing oxidoreductase)
- WNT7A (Wnt family member 7A)
- XCL1 (chemokine (C motif) ligand 1)
- MSTN (myostatin)
- CITED2 (Cbp/p300 interacting transactivator with Glu/Asp rich carboxy-terminal domain 2)
- SOX5 (SRY-box transcription factor 5)
- HYAL2 (hyaluronidase 2)
- SMAD3 (SMAD family member 3)
- NR3C1 (nuclear receptor subfamily 3 group C member 1)
- FSHB (follicle stimulating hormone subunit beta)
- SOX9 (SRY-box transcription factor 9)
- JUN (Jun proto-oncogene, AP-1 transcription factor subunit)
- CCN3 (cellular communication network factor 3)
- FERMT2 (FERM domain containing kindlin 2)
- USP9X (ubiquitin specific peptidase 9 X-linked)
- PDE3A (phosphodiesterase 3A)
- ADAM9 (ADAM metallopeptidase domain 9)
- COL4A2 (collagen type IV alpha 2 chain)
- MEF2C (myocyte enhancer factor 2C)
- APPL2 (adaptor protein, phosphotyrosine interacting with PH domain and leucine zipper 2)
- SMAD2 (SMAD family member 2)
- LOC100520248 (EP300-interacting inhibitor of differentiation 2)
- ZYX (zyxin)

GO term: response to transforming growth factor beta
Any process that results in a change in state or activity of a cell or an organism (in terms of movement, secretion, enzyme production, gene expression, etc.) as a result of a transforming growth factor beta stimulus.
Identifier: GO:0071559
Synonyms: response to TGF-beta stimulus; response to TGFbeta stimulus; response to transforming growth factor beta stimulus
Parent terms: is a response to growth factor
Child terms with annotated genes: cellular response to transforming growth factor beta stimulus (67)
